Regulator: ALX4 (ALX homeobox 4)
Species: Homo sapiens
Database: RegNetwork

Targets (3):
- SOX10 (SRY-box transcription factor 10)
- LEF1 (lymphoid enhancer binding factor 1)
- ALX1 (ALX homeobox 1)
